# GO0032570 response to progesterone stimulus

Organism: Mus musculus
Source: miEAA, miRWalk GO mature

microRNAs (8):
mmu-miR-103-3p, mmu-miR-107-3p, mmu-miR-17-5p, mmu-miR-19b-3p, mmu-miR-297a-5p, mmu-miR-29b-3p, mmu-miR-301b-3p, mmu-miR-340-5p
